Set: neuromuscular synaptic transmission (GO:0007274)
Species: Caenorhabditis elegans
Database: WormEnrichr library GO Biological Process 2018
Set type: genes annotated to a Gene Ontology biological process

Genes (10):
- acr-2 (Acetylcholine receptor subunit beta-type acr-2)
- cha-1 (Choline O-acetyltransferase)
- eat-2 (Neuronal acetylcholine receptor subunit eat-2)
- egl-3 (Neuroendocrine convertase 2)
- rimb-1 (Variant SH3 domain protein)
- snf-6 (Sodium-dependent acetylcholine transporter)
- snn-1 (ATP-grasp domain-containing protein)
- syd-2 (Liprin-alpha)
- unc-29 (Acetylcholine receptor subunit beta-type unc-29)
- unc-38 (Acetylcholine receptor subunit alpha-type unc-38)
